# TSC11

Organism: Saccharomyces cerevisiae
Source: YeastEnrichr library PPI Hubs BioGRID 2018
Set type: interaction partners of the named gene

Genes (104):
- NCA2 (Nca2p)
- JNM1 (Jnm1p)
- NOP53 (Nop53p)
- RNA1 (GTPase-activating protein RNA1)
- VPS20 (ESCRT-III subunit protein VPS20)
- PDS5 (sister chromatid cohesion factor PDS5)
- IPI3 (chromatin-binding/pre-rRNA-processing protein IPI3)
- MPS3 (Mps3p)
- VAM6 (Vam6p)
- ATG14 (Atg14p)
- NKP2 (Nkp2p)
- RSP5 (NEDD4 family E3 ubiquitin-protein ligase)
- ARR1 (Arr1p)
- TYE7 (Tye7p)
- BIK1 (Bik1p)
- GYP5 (GTPase-activating protein GYP5)
- MSH1 (mismatch repair ATPase MSH1)
- LAM4 (Lam4p)
- BLI1 (Bli1p)
- SSA1 (Hsp70 family ATPase SSA1)
- BNI1 (formin BNI1)
- CDC11 (septin CDC11)
- EBP2 (Ebp2p)
- BIT2 (Bit2p)
- HDA2 (Hda2p)
- CIK1 (Cik1p)
- SSB1 (Hsp70 family ATPase SSB1)
- COY1 (CCAAT displacement transcription factor COY1)
- BIT61 (Bit61p)
- VPS5 (sorting nexin 1)
- RPT6 (proteasome regulatory particle base subunit RPT6)
- TMA17 (Tma17p)
- SSA2 (Hsp70 family chaperone SSA2)
- NDL1 (Ndl1p)
- DHH1 (DExD/H-box ATP-dependent RNA helicase DHH1)
- RPT5 (proteasome regulatory particle base subunit RPT5)
- NUF2 (kinetochore-associated Ndc80 complex subunit NUF2)
- GCN20 (putative AAA family ATPase GCN20)
- CEP3 (Cep3p)
- NNF2 (Nnf2p)
- STP22 (ubiquitin-binding ESCRT-I subunit protein STP22)
- SNX41 (Snx41p)
- MUM2 (Mum2p)
- HHF1 (histone H4)
- EXO84 (exocyst subunit EXO84)
- RPN7 (proteasome regulatory particle lid subunit RPN7)
- SNX4 (Snx4p)
- SPC19 (Spc19p)
- YTA6 (putative AAA family ATPase YTA6)
- END3 (End3p)
- SNF7 (ESCRT-III subunit protein SNF7)
- MYO1 (myosin 1)
- LAS17 (actin-binding protein LAS17)
- NNF1 (MIND complex subunit NNF1)
- LST8 (TOR complex subunit LST8)
- SPR3 (septin SPR3)
- KIN3 (serine/threonine protein kinase KIN3)
- REC107 (Rec107p)
- KSS1 (mitogen-activated serine/threonine-protein kinase KSS1)
- NIP100 (Nip100p)
- NYV1 (Nyv1p)
- SAP185 (Sap185p)
- DYN1 (dynein heavy chain)
- PEP7 (phosphatidylinositol-3-phosphate binding protein)
- TOR2 (phosphatidylinositol kinase-related protein kinase TOR2)
- LPX2 (Lpx2p)
- CCR4 (CCR4-NOT core exoribonuclease subunit CCR4)
- FRT1 (Frt1p)
- YPK2 (putative protein kinase YPK2)
- AVO1 (Avo1p)
- YKE2 (tubulin-binding prefolding complex subunit YKE2)
- CNL1 (Cnl1p)
- PUF3 (mRNA-binding protein PUF3)
- SRB7 (Srb7p)
- SPC72 (gamma-tubulin complex subunit SPC72)
- HSK3 (Hsk3p)
- LNP1 (Lnp1p)
- TSC11 (TORC2 complex subunit TSC11)
- DSN1 (MIND complex subunit DSN1)
- BUD27 (prefoldin-like protein)
- YAF9 (YEATS domain-containing protein YAF9)
- LGE1 (Lge1p)
- SPC24 (kinetochore-associated Ndc80 complex subunit SPC24)
- NOT3 (CCR4-NOT core subunit NOT3)
- YAP6 (Yap6p)
- NUP82 (linker nucleoporin NUP82)
- ETP1 (Etp1p)
- AVO2 (Avo2p)
- SLM1 (phosphatidylinositol 4,5-bisphosphate-binding protein)
- NAB2 (mRNA-binding protein NAB2)
- GTB1 (Gtb1p)
- AME1 (Ame1p)
- RPC19 (DNA-directed RNA polymerase core subunit RPC19)
- RPT4 (proteasome regulatory particle base subunit RPT4)
- MAD1 (coiled-coil domain-containing protein MAD1)
- LUC7 (Luc7p)
- YLR031W (uncharacterized protein)
- VAM7 (Vam7p)
- SNF2 (SWI/SNF catalytic subunit SNF2)
- SPC25 (kinetochore-associated Ndc80 complex subunit SPC25)
- DED1 (DEAD-box ATP-dependent RNA helicase DED1)
- FMP32 (Fmp32p)
- SPC105 (kinetochore-microtubule binding complex subunit SPC105)
- YPK1 (serine/threonine protein kinase YPK1)
